negative regulation of DNA strand resection involved in replication fork processing
Canis lupus familiaris, Gene Ontology annotations

Any process that stops, prevents, or reduces the frequency, rate or extent of DNA strand resection involved in replication fork processing.

Identifier: GO:0110027
Parent terms: is a regulation of DNA strand resection involved in replication fork processing; is a negative regulation of DNA-templated DNA replication
Regulates: negatively regulates DNA strand resection involved in replication fork processing
Aspect: biological process
Evidence codes: IEA electronic annotation

Genes annotated directly (1):
- DYNLL1 (dynein light chain LC8-type 1): involved in, IEA
